# regulation of glycogen (starch) synthase activity

Organism: Mus musculus
Source: Gene Ontology annotations
Aspect: biological process
Evidence codes: IMP mutant phenotype; ISO sequence orthology

Any process that modulates the frequency, rate or extent of glycogen (starch) synthase activity.

Genes annotated directly (2):
- Epm2a (epilepsy, progressive myoclonic epilepsy, type 2 gene alpha): acts upstream of or within, IMP PMID:18040046
- Ppp1r3f (protein phosphatase 1, regulatory subunit 3F): acts upstream of or within, ISO PMID:21668450

Further genes annotated to more specific terms (3):
Adipoq Epm2aip1 Ppp1r3g

Identifier: GO:2000465
Synonyms: regulation of glycogen (starch) synthetase activity; regulation of UDP-glucose-glycogen glucosyltransferase activity; regulation of UDP-glucose:glycogen 4-alpha-D-glucosyltransferase activity; regulation of UDP-glycogen synthase activity; regulation of UDPG-glycogen synthetase activity; regulation of UDPG-glycogen transglucosylase activity
Parent terms: is a regulation of transferase activity
Child terms with annotated genes: positive regulation of glycogen (starch) synthase activity (3)
